thrombocytopenia
Homo sapiens, Enrichr library OMIM Expanded

Set type: genes associated with a disease
Resource: http://www.omim.org/downloads

Genes (87):
MPL, THRA, CDX2, VIPR1, HNF1B, HDAC2, PTPRK, MEN1, GTF2B, TCPT, NR2F1, EGFR, CEBPA, APC, ITGA2B, TFAP2A, CAV1, OPRD1, FOS, CSNK2A1, PTPN13, NCOR2, CDK1, AKAP13, ADCY1,
AHR, IGF1R, NHERF1, GNAQ, SMAD1, HNF4A, GNAI2, GNAS, CTNNB1, PTPRU, BUB1, KPNA2, TSHB, HMGA2, LHB, NFKB1, PLAG1, EP300, HSP90AA1, CTBP1, ITGA2, AIP, PTK2, PTGIR, ARNT,
GIPC1, RGS18, JAK2, POU2F1, CRHR1, ADCY2, ADRB2, DRD2, MASTL, PIK3R1, HNF1A, CREB1, CAV3, CGA, STAT3, PPARA, PRKACA, JAK1, DRD1, LHCGR, CCND1, RBM8A, RELA, GATA1, IQGAP1,
CSNK2A2, ARHGEF4, CREBBP, HOXA11, CXCR2, FUS, AXIN2, TSHR, WAS, ADCY5, PPP2CA, ADORA2A
